Organism: Homo sapiens
Source: Harmonizome dataset DisGeNET Gene-Disease Associations
Set type: disease
Association: gene-disease associations curated from genetic association studies
Measurement: genetic association by data aggregation from genome-wide association and other genetic association studies

Genes (12):
- POTEM (POTE ankyrin domain family member M)
- TGM2 (transglutaminase 2)
- DIPK1A (divergent protein kinase domain 1A)
- RPL5 (ribosomal protein L5)
- QPCT (glutaminyl-peptide cyclotransferase)
- ACTG2 (actin gamma 2, smooth muscle)
- FHL5 (four and a half LIM domains 5)
- ACTG1 (actin gamma 1)
- ACTBL2 (actin beta like 2)
- SPTA1 (spectrin alpha, erythrocytic 1)
- SERPINA3 (serpin family A member 3)
- ACOT7 (acyl-CoA thioesterase 7)

Gene set: Microspherocytosis
The presence of erythrocytes that are sphere-shaped and reduced in size. (Human Phenotype Ontology, HP_0004835)
Link: https://www.disgenet.org/browser/0/1/0/C4025285
